# INCB-38579

Organism: Homo sapiens
Source: Probes & Drugs

Targets (4):
- HRH1 (histamine receptor H1): antagonist; biochemical pActivity 5.0
- HRH2 (histamine receptor H2): antagonist; biochemical pActivity 5.3
- HRH4 (histamine receptor H4): antagonist; biochemical pActivity 8.3
- HRH3 (histamine receptor H3): antagonist; biochemical pActivity 6.39
